# Mlx (MAX-like protein X)

Organism: Mus musculus
Source: RegNetwork

Targets (7):
Acaca, Acacb, Agpat1, Fasn, Gcg, Mlxip, Mlxipl
